NDC80 (NDC80 kinetochore complex component)
Homo sapiens, LncTarD

Positively regulated targets (1):
- BX647187: Prostate cancer, cell proliferation(+);apoptosis process(-);cell cycle(+); PMID 26612002
